limb-girdle muscular dystrophy
Xenopus laevis, Alliance of Genome Resources disease annotations

A muscular dystrophy that is characterized by weakening of the muscles of the hip and shoulders which comprise the limb girdle muscles.

Identifier: DOID:11724
Synonyms: Erb's muscular dystrophy; Leyden-Mbius muscular dystrophy; limb-girdle muscular dystrophies; Limb-Girdle Syndrome; myopathic limb-girdle syndrome
Parent terms: is a muscular dystrophy
Child terms with annotated genes: inclusion body myopathy with Paget disease of bone and frontotemporal dementia (11); congenital muscular dystrophy with cataracts and intellectual disability (1); diaphyseal medullary stenosis with malignant fibrous histiocytoma (1); epidermolysis bullosa simplex with muscular dystrophy (2); autosomal dominant limb-girdle muscular dystrophy (15); autosomal recessive limb-girdle muscular dystrophy (48)
Evidence codes: IEA electronic annotation

Associated genes (2):
- fkrp.L (fukutin related protein L homeolog): implicated via orthology, IEA based on FKRP (Hsa)
- trip4.L (thyroid hormone receptor interactor 4 L homeolog): implicated via orthology, IEA based on TRIP4 (Hsa)

Further genes annotated to more specific terms (73):
- ano5.L (anoctamin 5 L homeolog)
- ano5.S (anoctamin 5 S homeolog)
- anxa11.L (annexin A11 L homeolog)
- anxa11.S (annexin A11 S homeolog)
- capn3.L (calpain 3 L homeolog)
- capn3.S (calpain 3 S homeolog)
- cav3.2.L (caveolin 3, gene 2 L homeolog)
- cav3.2.S (caveolin 3, gene 2 S homeolog)
- cav3.L (caveolin 3, gene 1 L homeolog)
- crppa.L (CDP-L-ribitol pyrophosphorylase A L homeolog)
- dag1.L (dystroglycan 1 L homeolog)
- dag1.S (dystroglycan 1 S homeolog)
- des.2.L (desmin, gene 2 L homeolog)
- des.2.S (desmin, gene 2 S homeolog)
- des.L (desmin, gene 1 L homeolog)
- des.S (desmin, gene 1 S homeolog)
- dnajb6.L (DnaJ heat shock protein family (Hsp40) member B6 L homeolog)
- dnajb6.S (DnaJ heat shock protein family (Hsp40) member B6 S homeolog)
- egf.L (epidermal growth factor L homeolog)
- fktn.S (fukutin S homeolog)
- gmppb.L (GDP-mannose pyrophosphorylase B L homeolog)
- gmppb.S (GDP-mannose pyrophosphorylase B S homeolog)
- hmgcr.L (3-hydroxy-3-methylglutaryl-CoA reductase L homeolog)
- hmgcr.S (3-hydroxy-3-methylglutaryl-CoA reductase S homeolog)
- hnrnpa1.L (heterogeneous nuclear ribonucleoprotein A1 L homeolog)
- hnrnpa1.S (heterogeneous nuclear ribonucleoprotein A1 S homeolog)
- hnrnpa2b1.L (heterogeneous nuclear ribonucleoprotein A2/B1 L homeolog)
- hnrnpa2b1.S (heterogeneous nuclear ribonucleoprotein A2/B1 S homeolog)
- hnrnpdl.L (heterogeneous nuclear ribonucleoprotein D like L homeolog)
- hnrnpdl.S (heterogeneous nuclear ribonucleoprotein D like S homeolog)
- inpp5k.L (inositol polyphosphate-5-phosphatase K L homeolog)
- jag2.L (jagged 2 L homeolog)
- jag2.S (jagged 2 S homeolog)
- lama2.L (laminin subunit alpha 2 L homeolog)
- lmna.L (lamin A/C L homeolog)
- lmna.S (lamin A/C S homeolog)
- mtap.L (methylthioadenosine phosphorylase L homeolog)
- myot.L (myotilin L homeolog)
- myot.S (myotilin S homeolog)
- plec.L (plectin L homeolog)
- plec.S (plectin S homeolog)
- pomgnt1.L (protein O-linked mannose N-acetylglucosaminyltransferase 1 (beta 1,2-) L homeolog)
- pomgnt1.S (protein O-linked mannose N-acetylglucosaminyltransferase 1 (beta 1,2-) S homeolog)
- pomgnt2.L (protein O-linked mannose N-acetylglucosaminyltransferase 2 (beta 1,4-) L homeolog)
- pomk.L (protein-O-mannose kinase L homeolog)
- pomt1.S (protein-O-mannosyltransferase 1 S homeolog)
- pomt2.L (protein-O-mannosyltransferase 2 L homeolog)
- popdc1.L (popeye domain cAMP effector 1 L homeolog)
- popdc1.S (popeye domain cAMP effector 1 S homeolog)
- popdc3.L (popeye domain containing 3 L homeolog)
- popdc3.S (popeye domain containing 3 S homeolog)
- sgca.L (sarcoglycan alpha L homeolog)
- sgcb.L (sarcoglycan beta L homeolog)
- sgcb.S (sarcoglycan beta S homeolog)
- sgcd.L (sarcoglycan delta L homeolog)
- sgcd.S (sarcoglycan delta S homeolog)
- sgcg.L (sarcoglycan gamma L homeolog)
- sgcg.S (sarcoglycan gamma S homeolog)
- snupn.L (snurportin 1 L homeolog)
- tcap.L (titin-cap L homeolog)
- tcap.S (titin-cap S homeolog)
- tnf.L (tumor necrosis factor L homeolog)
- tnf.S (tumor necrosis factor S homeolog)
- tnpo3.L (transportin 3 L homeolog)
- tnpo3.S (transportin 3 S homeolog)
- tor1aip1.L (torsin A interacting protein 1 L homeolog)
- trappc11.L (trafficking protein particle complex subunit 11 L homeolog)
- trappc11.S (trafficking protein particle complex subunit 11 S homeolog)
- trim32.L (tripartite motif containing 32 L homeolog)
- vcp.L (valosin containing protein L homeolog)
- vcp.S (valosin containing protein S homeolog)
- vdr.L (vitamin D receptor L homeolog)
- vdr.S (vitamin D receptor S homeolog)
